Compound: ML068 Analog
Species: Homo sapiens
Database: Probes & Drugs

Targets (5):
- ATM (ATM serine/threonine kinase): biochemical pActivity 4.55
- FFP: biochemical pActivity 4.5
- TGR: biochemical pActivity 5.85
- MAPT (microtubule associated protein tau): biochemical pActivity 4.55
- ALDH1A1 (aldehyde dehydrogenase 1 family member A1): biochemical pActivity 4.7
